academic
Homo sapiens, Harmonizome dataset GeneRIF Biological Term Annotations

Set type: biological term
Association: gene-biological term associations from literature-supported statements describing functions of genes
Measurement: association by literature curation

Genes (7):
CHGA, COMT, DRD4, EGFR, NRG1, PPME1, SLC6A4
